microRNA set: cognition (GO:0050890)
Species: Mus musculus
Database: miEAA, GO Annotations indirect mature

microRNAs (115):
- mmu-let-7a-5p
- mmu-let-7b-5p
- mmu-let-7c-5p
- mmu-let-7d-5p
- mmu-let-7e-5p
- mmu-let-7f-5p
- mmu-let-7g-5p
- mmu-let-7i-5p
- mmu-miR-103-3p
- mmu-miR-105
- mmu-miR-106a-5p
- mmu-miR-1187
- mmu-miR-1192
- mmu-miR-124-3p
- mmu-miR-125a-3p
- mmu-miR-128-3p
- mmu-miR-129-1-3p
- mmu-miR-129-2-3p
- mmu-miR-129-5p
- mmu-miR-1306-5p
- mmu-miR-135a-5p
- mmu-miR-136-5p
- mmu-miR-137-3p
- mmu-miR-149-5p
- mmu-miR-150-5p
- mmu-miR-15a-5p
- mmu-miR-16-5p
- mmu-miR-17-5p
- mmu-miR-181a-5p
- mmu-miR-1897-3p
- mmu-miR-1903
- mmu-miR-190a-5p
- mmu-miR-1912-3p
- mmu-miR-1933-3p
- mmu-miR-1958
- mmu-miR-1961
- mmu-miR-19b-3p
- mmu-miR-200b-3p
- mmu-miR-200c-3p
- mmu-miR-202-3p
- mmu-miR-20a-5p
- mmu-miR-21a-5p
- mmu-miR-223-3p
- mmu-miR-24-3p
- mmu-miR-291a-3p
- mmu-miR-294-3p
- mmu-miR-295-3p
- mmu-miR-297a-5p
- mmu-miR-301b-3p
- mmu-miR-302a-3p
- mmu-miR-302b-3p
- mmu-miR-302d-3p
- mmu-miR-3059-5p
- mmu-miR-3064-5p
- mmu-miR-3065-5p
- mmu-miR-3071-5p
- mmu-miR-3085-3p
- mmu-miR-3097-3p
- mmu-miR-30e-5p
- mmu-miR-3110-5p
- mmu-miR-324-3p
- mmu-miR-329-3p
- mmu-miR-335-3p
- mmu-miR-340-5p
- mmu-miR-3473c
- mmu-miR-3473d
- mmu-miR-34b-5p
- mmu-miR-362-3p
- mmu-miR-362-5p
- mmu-miR-363-5p
- mmu-miR-369-3p
- mmu-miR-3971
- mmu-miR-425-5p
- mmu-miR-429-3p
- mmu-miR-451a
- mmu-miR-466a-5p
- mmu-miR-466b-5p
- mmu-miR-466c-5p
- mmu-miR-466d-5p
- mmu-miR-466e-5p
- mmu-miR-466f-3p
- mmu-miR-466i-3p
- mmu-miR-466i-5p
- mmu-miR-466k
- mmu-miR-466l-5p
- mmu-miR-466m-3p
- mmu-miR-466o-3p
- mmu-miR-466o-5p
- mmu-miR-466p-5p
- mmu-miR-466q
- mmu-miR-467f
- mmu-miR-495-3p
- mmu-miR-503-5p
- mmu-miR-505-3p
- mmu-miR-5101
- mmu-miR-5104
- mmu-miR-5119
- mmu-miR-5125
- mmu-miR-5127
- mmu-miR-541-5p
- mmu-miR-590-5p
- mmu-miR-669c-3p
- mmu-miR-674-5p
- mmu-miR-692
- mmu-miR-704
- mmu-miR-717
- mmu-miR-743a-3p
- mmu-miR-743b-3p
- mmu-miR-758-3p
- mmu-miR-7a-5p
- mmu-miR-7b-5p
- mmu-miR-8103
- mmu-miR-877-5p
- mmu-miR-9-5p
- mmu-miR-98-5p
